Organism: Homo sapiens
Source: Harmonizome dataset DGIdb Drug Targets 2026
Set type: drug
Association: protein-drug associations by data aggregation and curation
Measurement: association by data aggregation

Genes (10):
NAT2, ADA, PLG, TGM2, IL2RA, GSTP1, IL2, ABCB1, TP53, CYP2D6

Gene set: GARLIC
Link: https://dgidb.org/results?searchType=drug&searchTerms=GARLIC
